Organism: Mus musculus
Source: Gene Ontology annotations
Aspect: biological process
Evidence codes: IBA biological aspect of ancestor; IDA direct assay; IEA electronic annotation; IMP mutant phenotype; ISO sequence orthology; ISS sequence or structural similarity

Genes annotated directly (11):
- Adss2 (adenylosuccinate synthase 2): acts upstream of or within, IDA PMID:12482871 | involved in, IEA
- Hprt1 (hypoxanthine phosphoribosyltransferase 1): involved in, IEA; ISO
- Impdh1 (inosine monophosphate dehydrogenase 1): acts upstream of or within, IMP PMID:12944494 | involved in, IEA
- Impdh2 (inosine monophosphate dehydrogenase 2): acts upstream of or within, IMP PMID:12944494 | involved in, IEA
- Mthfd1 (methylenetetrahydrofolate dehydrogenase (NADP+ dependent), methenyltetrahydrofolate cyclohydrolase, formyltetrahydrofolate synthase): acts upstream of, ISO | involved in, IMP PMID:23704330; IEA
- Oas1a (2'-5' oligoadenylate synthetase 1A): involved in, IDA PMID:12396720; IDA PMID:21056894
- Oasl2 (2'-5' oligoadenylate synthetase-like 2): involved in, IDA PMID:12396720
- Prps1 (phosphoribosyl pyrophosphate synthetase 1): involved in, IBA; ISO
- Prps1l3 (phosphoribosyl pyrophosphate synthetase 1-like 3): involved in, IBA; ISO
- Prps2 (phosphoribosyl pyrophosphate synthetase 2): involved in, ISS; IBA; IEA; ISO
- Slc4a7 (solute carrier family 4, sodium bicarbonate cotransporter, member 7): involved in, ISO

Genes annotated directly: involved in, IEA (4):
- Paics (phosphoribosylaminoimidazole carboxylase, phosphoribosylaminoribosylaminoimidazole, succinocarboxamide synthetase)
- Atic (5-aminoimidazole-4-carboxamide ribonucleotide formyltransferase/IMP cyclohydrolase)
- Gmps (guanine monophosphate synthetase)
- Adss1 (adenylosuccinate synthase 1)

Genes annotated directly: involved in, IBA (5):
Prpsap1, Prpsap2, Pfas, Gart, Ppat

Further genes annotated to more specific terms (163):
Ada, Adcy1, Adcy10, Adcy2, Adcy3, Adcy4, Adcy5, Adcy6, Adcy7, Adcy8, Adcy9, Adcyap1, Adcyap1r1, Adk, Adsl, Afmid, Ak1, Ak2, Ak3, Ak4, Aldoa, Ampd1, Ampd2, Ampd3, Aprt,
Aspdh, Atg5lrt, Atp5f1a, Atp5f1b, Atp5f1c, Atp5f1d, Atp5f1e, Atp5mc1, Atp5mc2, Atp5mc3, Atp5me, Atp5mf, Atp5mg, Atp5pb, Atp5pd, Atp5pf, Atp5po, Bcl2l13, Cartpt, Cox11, Cox6b2, Dck, Dguok, Ednrb, Fam3a,
G6pdx, Gmpr, Gmpr2, Gucy1a1, Gucy1a2, Gucy1b1, Gucy1b2, Gucy2c, Gucy2d, Gucy2e, Gucy2f, Gucy2g, Guk1, Haao, Idh2, Ido1, Ido2, Kmo, Kynu, Ldhc, Ldhd, Letmd1, Lipa, Mims2, mt-Atp6,
mt-Atp8, mt-Nd1, mt-Nd2, mt-Nd3, mt-Nd4, mt-Nd4l, mt-Nd5, mt-Nd6, Nadk, Nadsyn1, Nampt, Naprt, Ndufa1, Ndufa10, Ndufa11, Ndufa12, Ndufa13, Ndufa2, Ndufa3, Ndufa5, Ndufa6, Ndufa7, Ndufa8, Ndufa9, Ndufab1,
Ndufb1, Ndufb10, Ndufb11, Ndufb2, Ndufb3, Ndufb4, Ndufb5, Ndufb6, Ndufb7, Ndufb8, Ndufb9, Ndufc1, Ndufc2, Ndufs1, Ndufs2, Ndufs3, Ndufs4, Ndufs5, Ndufs6, Ndufs7, Ndufs8, Ndufv1, Ndufv2, Ndufv3, Nme1,
Nme2, Nme3, Nme4, Nme5, Nme6, Nme7, Nme9, Nmnat1, Nmnat2, Nmnat3, Nmrk1, Nmrk2, Nppa, Nppb, Nppc, Npr1, Npr2, Npr3, Ntsr1, Nudt2, Ostn, Papss1, Papss2, Pnp, Ptger2,
Ptger3, Ptger4, Pth2, Qprt, Sdha, Sdhb, Sdhc, Sdhd, Slc25a13, Slc25a51, Stoml2, Tgfb1, Tk2

GO term: purine nucleotide biosynthetic process
The chemical reactions and pathways resulting in the formation of a purine nucleotide, a compound consisting of nucleoside (a purine base linked to a deoxyribose or ribose sugar) esterified with a phosphate group at either the 3' or 5'-hydroxyl group of the sugar.
Identifier: GO:0006164
Synonyms: purine nucleotide anabolism; purine nucleotide biosynthesis; purine nucleotide formation; purine nucleotide synthesis
Parent terms: is a purine nucleotide metabolic process; is a nucleotide biosynthetic process; is a purine-containing compound biosynthetic process
Child terms with annotated genes: NADP+ biosynthetic process (5); purine ribonucleotide biosynthetic process (153); purine deoxyribonucleotide biosynthetic process (5); NAD+ biosynthetic process (18); purine nucleotide salvage (27)
